# t-circle formation

Organism: Homo sapiens
Source: Harmonizome dataset GO Biological Process Annotations 2023
Set type: biological process
Association: gene-biological process associations from curated gene annotations
Measurement: association by literature curation

Genes (11):
BLM, DNA2, ERCC1, EXO1, NBN, SLX1A, SLX4, SMARCAL1, TERF1, WRN, XRCC3

Link: http://amigo.geneontology.org/amigo/term/GO_0090656
